follicle cell of egg chamber-cell adhesion
Drosophila melanogaster, Gene Ontology annotations

The attachment of a somatic follicle cell to another somatic follicle cell or to its substratum, the germline cells. An example of this is found in Drosophila melanogaster.

Identifier: GO:0007299
Synonyms: ovarian follicle cell adhesion
Parent terms: is a epithelial cell-cell adhesion; part of follicle cell of egg chamber development
Aspect: biological process
Evidence codes: IMP mutant phenotype

Genes annotated directly (6):
- egh (egghead): involved in, IMP PMID:9012507
- mop (myopic): involved in, IMP PMID:22825871
- baz (bazooka): involved in, IMP PMID:12642496
- Rab4 (Rab4): involved in, IMP PMID:22825871
- brn (brainiac): involved in, IMP PMID:9012507
- RanBPM (Ran-binding protein M): involved in, IMP PMID:18762575
